# symbiont-mediated perturbation of host phagocytosis

Organism: Candida tropicalis MYA-3404
Source: Gene Ontology annotations
Aspect: biological process
Evidence codes: IEA electronic annotation

A process in which in a symbiont interferes with or inhibits host phagocytosis by targeting phagocytic signaling or the cellular phagocytic machinery. The host is defined as the larger of the organisms involved in a symbiotic interaction.

Genes annotated directly: acts upstream of or within, IEA (7):
FAS2, BRG1, MAD2, RIM101, NMD5, CEK1, GOA1

Identifier: GO:0052067
Synonyms: disruption of host phagocytosis
Parent terms: is a symbiont-mediated perturbation of host defenses
